Organism: Homo sapiens
Source: Harmonizome dataset NURSA Protein Complexes
Set type: protein complex
Association: protein-protein complex associations by identification of protein in complex recovered using IP-MS
Measurement: protein complex by immuno-precipitation followed by mass spectrometry

Genes (111):
- ACTG2 (actin gamma 2, smooth muscle)
- ACTL6A (actin like 6A)
- ALDOA (aldolase, fructose-bisphosphate A)
- API5 (apoptosis inhibitor 5)
- AQR (aquarius intron-binding spliceosomal factor)
- ARFIP2 (ARF interacting protein 2)
- ARID2 (AT-rich interaction domain 2)
- ATXN1L (ataxin 1 like)
- BCL6 (BCL6 transcription repressor)
- CCT3 (chaperonin containing TCP1 subunit 3)
- CDC5L (cell division cycle 5 like)
- CFAP210 (cilia and flagella associated protein 210)
- CLTC (clathrin heavy chain)
- COG8 (component of oligomeric golgi complex 8)
- CUL2 (cullin 2)
- DCDC2 (doublecortin domain containing 2)
- DDB1 (damage specific DNA binding protein 1)
- DDX17 (DEAD-box helicase 17)
- DDX41 (DEAD-box helicase 41)
- DHX15 (DEAH-box helicase 15)
- DMAP1 (DNA methyltransferase 1 associated protein 1)
- DNTTIP1 (deoxynucleotidyltransferase terminal interacting protein 1)
- DOCK5 (dedicator of cytokinesis 5)
- DSG1 (desmoglein 1)
- DSP (desmoplakin)
- EEF1G (eukaryotic translation elongation factor 1 gamma)
- EIF3C (eukaryotic translation initiation factor 3 subunit C)
- EIF4A1 (eukaryotic translation initiation factor 4A1)
- EIF4A2 (eukaryotic translation initiation factor 4A2)
- EP400 (E1A binding protein p400)
- EPRS1 (glutamyl-prolyl-tRNA synthetase 1)
- EXOC1 (exocyst complex component 1)
- EXOC2 (exocyst complex component 2)
- EXOC3 (exocyst complex component 3)
- EXOC4 (exocyst complex component 4)
- EXOSC10 (exosome component 10)
- EXOSC2 (exosome component 2)
- FHL3 (four and a half LIM domains 3)
- FLNA (filamin A)
- FNBP4 (formin binding protein 4)
- GCN1 (GCN1 activator of EIF2AK4)
- GTF2I (general transcription factor IIi)
- HCFC1 (host cell factor C1)
- HDAC1 (histone deacetylase 1)
- HNRNPH1 (heterogeneous nuclear ribonucleoprotein H1)
- HNRNPR (heterogeneous nuclear ribonucleoprotein R)
- HSP90AA1 (heat shock protein 90 alpha family class A member 1)
- HSP90AB1 (heat shock protein 90 alpha family class B member 1)
- HSPA1B (heat shock protein family A (Hsp70) member 1B)
- HSPA1L (heat shock protein family A (Hsp70) member 1 like)
- HSPA2 (heat shock protein family A (Hsp70) member 2)
- HSPA5 (heat shock protein family A (Hsp70) member 5)
- HSPA6 (heat shock protein family A (Hsp70) member 6)
- HSPA8 (heat shock protein family A (Hsp70) member 8)
- HSPA9 (heat shock protein family A (Hsp70) member 9)
- HSPB1 (heat shock protein family B (small) member 1)
- ILF3 (interleukin enhancer binding factor 3)
- ISY1 (ISY1 spliceosome associated protein)
- LMNA (lamin A/C)
- MIB2 (MIB E3 ubiquitin protein ligase 2)
- MIDEAS (mitotic deacetylase associated SANT domain protein)
- MKI67 (marker of proliferation Ki-67)
- MTREX (Mtr4 exosome RNA helicase)
- MYH11 (myosin heavy chain 11)
- MYH9 (myosin heavy chain 9)
- NCOR1 (nuclear receptor corepressor 1)
- NUCLEOLIN (nucleolin multifunctional protein)
- NUMA1 (nuclear mitotic apparatus protein 1)
- PBRM1 (polybromo 1)
- PCBP1 (poly(rC) binding protein 1)
- PCMT1 (protein-L-isoaspartate (D-aspartate) O-methyltransferase)
- PPIP5K2 (diphosphoinositol pentakisphosphate kinase 2)
- PRDX6 (peroxiredoxin 6)
- PRKDC (protein kinase, DNA-activated, catalytic subunit)
- RAB5C (RAB5C, member RAS oncogene family)
- RACGAP1 (Rac GTPase activating protein 1)
- RBBP7 (RB binding protein 7, chromatin remodeling factor)
- RFC2 (replication factor C subunit 2)
- RFC4 (replication factor C subunit 4)
- RIF1 (replication timing regulatory factor 1)
- RPS2 (ribosomal protein S2)
- RPS3 (ribosomal protein S3)
- RPS8 (ribosomal protein S8)
- RUVBL1 (RuvB like AAA ATPase 1)
- RUVBL2 (RuvB like AAA ATPase 2)
- SEPTIN9 (septin 9)
- SF3B1 (splicing factor 3b subunit 1)
- SF3B2 (splicing factor 3b subunit 2)
- SF3B3 (splicing factor 3b subunit 3)
- SMARCA4 (SWI/SNF related BAF chromatin remodeling complex subunit ATPase 4)
- SMARCC1 (SWI/SNF related BAF chromatin remodeling complex subunit C1)
- SMARCC2 (SWI/SNF related BAF chromatin remodeling complex subunit C2)
- SMARCE1 (SWI/SNF related BAF chromatin remodeling complex subunit E1)
- SPDL1 (spindle apparatus coiled-coil protein 1)
- TARDBP (TAR DNA binding protein)
- TG (thyroglobulin)
- TMPO (thymopoietin)
- TOP2A (DNA topoisomerase II alpha)
- TOP2B (DNA topoisomerase II beta)
- TRIP13 (thyroid hormone receptor interactor 13)
- TUBA3E (tubulin alpha 3e)
- TUBB (tubulin beta class I)
- TUBB2A (tubulin beta 2A class IIa)
- TUBB4B (tubulin beta 4B class IVb)
- TUBB6 (tubulin beta 6 class V)
- TUBB7P (tubulin beta 7 pseudogene)
- UBQLN1 (ubiquilin 1)
- VIM (vimentin)
- XPO7 (exportin 7)
- XRCC6 (X-ray repair cross complementing 6)
- YBX1 (Y-box binding protein 1)

Gene set: BL5700 (MIB2)
